familial adenomatous polyposis 3
Xenopus tropicalis, Alliance of Genome Resources disease annotations

A familial adenomatous polyposis that has material basis in homozygous or compound heterozygous mutation in the NTHL1 gene on chromosome 16p13.

Identifier: DOID:0080411
Synonyms: FAP3; NTHL1-DEFICIENCY TUMOR PREDISPOSITION SYNDROME; NTHL1-RELATED CONDITION; NTHL1-RELATED DISORDERS
Parent terms: is a familial adenomatous polyposis; is a autosomal recessive disease
Evidence codes: IEA electronic annotation

Associated genes (1):
- nthl1 (nth-like DNA glycosylase 1): implicated via orthology, IEA based on NTHL1 (Hsa)
